Set: positive regulation of microtubule polymerization
Species: Homo sapiens
Database: Harmonizome dataset GO Biological Process Annotations 2015
Description: Any process that activates or increases the frequency, rate or extent of microtubule polymerization. (Gene Ontology, GO_0031116)
Link: http://amigo.geneontology.org/amigo/term/GO:0031116
Set type: biological process

Genes (10):
- APC (APC regulator of Wnt signaling pathway)
- ARL2 (ARF like GTPase 2)
- CAV3 (caveolin 3)
- CDKN1B (cyclin dependent kinase inhibitor 1B)
- CLIP1 (CAP-Gly domain containing linker protein 1)
- FES (FES proto-oncogene, tyrosine kinase)
- MAPT (microtubule associated protein tau)
- PSRC1 (proline and serine rich coiled-coil 1)
- RGS2 (regulator of G protein signaling 2)
- SLAIN2 (SLAIN family member 2)
